Organism: Bos taurus
Source: Gene Ontology annotations
Aspect: molecular function
Evidence codes: IEA electronic annotation; ISS sequence or structural similarity

Genes annotated directly (1):
- COQ3 (coenzyme Q3, methyltransferase): enables, IEA; ISS

GO term: 3-demethylubiquinone 3-O-methyltransferase activity
Catalysis of the reaction: a 3-demethylubiquinone + S-adenosyl-L-methionine = a ubiquinone + S-adenosyl-L-homocysteine.
Identifier: GO:0120537
Parent terms: is a O-methyltransferase activity; is a S-adenosylmethionine-dependent methyltransferase activity
